Organism: Homo sapiens
Source: miEAA, NPInter mature

microRNAs (6):
hsa-miR-22-3p, hsa-miR-330-3p, hsa-miR-423-5p, hsa-miR-532-3p, hsa-miR-106a-3p, hsa-miR-326

microRNA set: AP001062.7
